Organism: Homo sapiens
Source: Enrichr library lncHUB lncRNA Co-Expression
Set type: genes whose expression correlates most with the named gene across public RNA-seq samples
Resource: https://amp.pharm.mssm.edu/lnchub/

Genes (100):
AANAT ABCA4 ABCC4 ADAM28 AMELY AMPD2 ARR3 BSX BTLA BUB1B C14orf180 C1QTNF5 CCNO CHAT CNGB3 CORT DMXL1 DNAJC5B ELK4 EPHA8 FHIT GDF15 GNAT2 GNB3 GPR61
GRP HECTD4 HTR2C IQSEC3 KCNA5 KCNH5 LGI1 LMX1A MFRP MRGPRD NLRP8 NRN1L NWD1 NYX OCRL OR14C36 OR1L4 OR2L8 OR2T4 OR4A5 OR51A2 OR51A4 OR51A7 OR51B6 OR51C1
OR51F1 OR51F2 OR51G1 OR51G2 OR51I2 OR51L1 OR51M1 OR51S1 OR51T1 OR52B6 OR52H1 OR52R1 OSBP2 OTX2 PBOV1 PDE11A PDE6A PDE6H PLD5 POTEB POTEB2 POTEB3 POTEG POTEH POTEI
POTEM PRND RAB11FIP2 RASL11B RD3 RD3L RGS7BP RLN1 SEMA6C SLC13A4 SLC16A8 SLC18A3 SPINK8 STIM2 TACR3 TAFA1 TBL1Y TPD52L1 TRPM3 TTC6 TTR TUT7 VAT1L WDR93 ZNF483

Gene set: LINC00276
